Organism: Gallus gallus
Source: Gene Ontology annotations (part 1 of 2)
Aspect: cellular component
Further genes annotated only to more specific terms: 2786
Evidence codes: EXP inferred from experiment; IBA biological aspect of ancestor; IC inferred by curator; IDA direct assay; IEA electronic annotation; ISA sequence alignment; ISS sequence or structural similarity; NAS non-traceable author statement

Genes annotated directly (34):
- ACE (angiotensin I converting enzyme): located in, IDA PMID:1323442; IEA
- ABHD17A (abhydrolase domain containing 17A): is active in, IEA
- LY6E (lymphocyte antigen 6 complex, locus E): located in, IDA PMID:19945479
- ATVR1 (serine/threonine-protein kinase receptor): located in, IC PMID:12393881; IEA
- ADCY9 (adenylate cyclase 9): located in, EXP PMID:11322775; IEA; ISS
- PRICKLE1 (prickle planar cell polarity protein 1): is active in, IEA
- LAMP1: located in, IDA (part of gizzard smooth muscle) PMID:7744834; IEA
- NUP153 (nucleoporin 153): part of, IEA
- TOM1: is active in, IBA | located in, ISS; IEA
- PI4K2A (phosphatidylinositol 4-kinase type 2 alpha): is active in, IEA | located in, IEA
- SH3GL3 (SH3 domain containing GRB2 like 3, endophilin A3): located in, IEA | is active in, IBA
- CTNNB1 (catenin beta 1): located in, IDA PMID:11290326; IEA
- KDELR2 (KDEL endoplasmic reticulum protein retention receptor 2): located in, IDA PMID:30846601; IEA
- BLOC1S6 (biogenesis of lysosomal organelles complex 1 subunit 6): is active in, IEA
- KCNJ12 (Potassium inwardly rectifying channel subfamily J member 12): located in, IDA PMID:21874019; IEA
- ATP2A1 (ATPase, Ca++ transporting, cardiac muscle, fast twitch 1): is active in, IBA | located in, IEA; ISS
- TGFBR2 (transforming growth factor beta receptor 2): located in, IDA (part of future cardiac atrium; part of future cardiac ventricle) PMID:8167376; IEA; ISA PMID:8167376
- BVES (blood vessel epicardial substance): located in, IDA PMID:11493530; EXP PMID:16188940; IEA; ISS
- RCC2 (regulator of chromosome condensation 2): colocalizes with, IEA | is active in, IBA
- OCLN (occludin): located in, IDA (part of liver) PMID:9647647; IEA
- OPNP (opsin, pineal): located in, IDA (part of pinealocyte; part of pineal body) PMID:10854264; IDA (part of pinealocyte) PMID:12196552; IDA PMID:7969427; IEA
- ZFYVE1 (zinc finger FYVE-type containing 1): colocalizes with, IEA
- CLU (clusterin): colocalizes with, IEA
- STK10 (serine/threonine kinase 10): located in, IDA PMID:26221766
- AP3S1 (adaptor related protein complex 3 sigma 1 subunit): part of, IEA
- GAPDH (glyceraldehyde-3-phosphate dehydrogenase): located in, IDA PMID:26221766
- BPIFB2 (BPI fold containing family B member 2): located in, IDA PMID:9514522
- ACVR2A (activin A receptor type 2A): located in, IDA (part of scala media; part of auditory hair cell; part of scala media; part of auditory epithelial supporting cell) PMID:20071511; IEA
- JAG1 (jagged canonical Notch ligand 1): colocalizes with, IEA | located in, IEA
- DISP3 (dispatched RND transporter family member 3): located in, NAS PMID:19179482
- PLN (phospholamban): is active in, IBA | located in, IEA; ISS
- SH3GL2 (SH3 domain containing GRB2 like 2, endophilin A1): is active in, IBA | located in, IEA; ISS
- PAF1 (PAF1 homolog, Paf1/RNA polymerase II complex component): part of, IEA
- ENTPD2 (ectonucleoside triphosphate diphosphohydrolase 2): located in, IDA (part of gizzard smooth muscle; part of brain; part of stomach; part of skeletal muscle tissue of pectoralis major; part of heart) PMID:7744834

Genes annotated directly: located in, IEA (3177):
A0A1D5NVB8, A0A1D5P9Q8, A0A1D5PJT2, A0A1D5PL70, A0A1L1RLD5, A0A3Q2TUG5, A0A3Q2TX29, A0A3Q3ASC7, A0A8V0WZG3, A0A8V0WZL7, A0A8V0WZT1, A0A8V0X0G8, A0A8V0X0K4, A0A8V0X0L0, A0A8V0X0S9, A0A8V0X203, A0A8V0X226, A0A8V0X261, A0A8V0X282, A0A8V0X2A0, A0A8V0X2C2, A0A8V0X2F5, A0A8V0X2F7, A0A8V0X2H5, A0A8V0X2M6,
A0A8V0X2M8, A0A8V0X2Q0, A0A8V0X2T0, A0A8V0X2V5, A0A8V0X2W5, A0A8V0X303, A0A8V0X312, A0A8V0X3A8, A0A8V0X3C6, A0A8V0X3E5, A0A8V0X3H0, A0A8V0X3I9, A0A8V0X3J1, A0A8V0X3J4, A0A8V0X3M9, A0A8V0X3U3, A0A8V0X403, A0A8V0X4M5, A0A8V0X4N5, A0A8V0X4V3, A0A8V0X4W0, A0A8V0X4Y6, A0A8V0X4Z3, A0A8V0X4Z5, A0A8V0X504,
A0A8V0X510, A0A8V0X516, A0A8V0X554, A0A8V0X582, A0A8V0X595, A0A8V0X5B8, A0A8V0X5D3, A0A8V0X5E3, A0A8V0X5J0, A0A8V0X5P0, A0A8V0X5R0, A0A8V0X5S2, A0A8V0X5S6, A0A8V0X5V2, A0A8V0X5W8, A0A8V0X659, A0A8V0X661, A0A8V0X685, A0A8V0X6A6, A0A8V0X6H6, A0A8V0X6I2, A0A8V0X6M6, A0A8V0X6Q3, A0A8V0X6V2, A0A8V0X6V7,
A0A8V0X6W6, A0A8V0X726, A0A8V0X770, A0A8V0X7A2, A0A8V0X7R5, A0A8V0X7W4, A0A8V0X809, A0A8V0X847, A0A8V0X869, A0A8V0X875, A0A8V0X887, A0A8V0X8D1, A0A8V0X8F7, A0A8V0X8I1, A0A8V0X8J4, A0A8V0X8L7, A0A8V0X8M6, A0A8V0X8S2, A0A8V0X949, A0A8V0X961, A0A8V0X979, A0A8V0X9A2, A0A8V0X9B9, A0A8V0X9I8, A0A8V0X9M2,
A0A8V0X9R0, A0A8V0X9R3, A0A8V0X9S8, A0A8V0X9Y0, A0A8V0XAA0, A0A8V0XAA7, A0A8V0XAB7, A0A8V0XAB8, A0A8V0XAD4, A0A8V0XAE9, A0A8V0XAF5, A0A8V0XAH7, A0A8V0XAK9, A0A8V0XAP7, A0A8V0XAQ8, A0A8V0XAS7, A0A8V0XAT6, A0A8V0XAZ1, A0A8V0XB02, A0A8V0XB13, A0A8V0XB25, A0A8V0XB75, A0A8V0XB84, A0A8V0XBD8, A0A8V0XBE3,
A0A8V0XBG0, A0A8V0XBJ7, A0A8V0XBN1, A0A8V0XBN6, A0A8V0XBP1, A0A8V0XBQ6, A0A8V0XBT8, A0A8V0XBZ9, A0A8V0XC55, A0A8V0XC75, A0A8V0XC86, A0A8V0XC99, A0A8V0XCA4, A0A8V0XCE0, A0A8V0XCF9, A0A8V0XCG4, A0A8V0XCG6, A0A8V0XCH8, A0A8V0XCI2, A0A8V0XCM9, A0A8V0XCP8, A0A8V0XCQ7, A0A8V0XCS6, A0A8V0XCU2, A0A8V0XCU4,
A0A8V0XCV0, A0A8V0XCX6, A0A8V0XCZ3, A0A8V0XD31, A0A8V0XDG1, A0A8V0XDH8, A0A8V0XDJ3, A0A8V0XDM0, A0A8V0XDM4, A0A8V0XDP5, A0A8V0XDY8, A0A8V0XE69, A0A8V0XEE3, A0A8V0XEE9, A0A8V0XEG9, A0A8V0XEL1, A0A8V0XEU6, A0A8V0XF47, A0A8V0XF68, A0A8V0XFA8, A0A8V0XFG4, A0A8V0XFW5, A0A8V0XFX9, A0A8V0XG22, A0A8V0XG61,
A0A8V0XHA9, A0A8V0XIY4, A0A8V0XJ34, A0A8V0XJH9, A0A8V0XK43, A0A8V0XLL9, A0A8V0XM97, A0A8V0XMR8, A0A8V0XN35, A0A8V0XN90, A0A8V0XNW2, A0A8V0XQM5, A0A8V0XRC2, A0A8V0XTP1, A0A8V0XUZ9, A0A8V0XYT6, A0A8V0XYT9, A0A8V0Y0H8, A0A8V0Y2X4, A0A8V0Y343, A0A8V0Y376, A0A8V0Y3R5, A0A8V0Y409, A0A8V0Y4J3, A0A8V0Y4Q0,
A0A8V0Y4Z2, A0A8V0Y6S4, A0A8V0Y8D1, A0A8V0Y8G2, A0A8V0Y8Q6, A0A8V0Y912, A0A8V0Y963, A0A8V0Y969, A0A8V0Y9A2, A0A8V0Y9G2, A0A8V0Y9I1, A0A8V0Y9J7, A0A8V0Y9Q6, A0A8V0Y9R8, A0A8V0Y9Z0, A0A8V0YA27, A0A8V0YA68, A0A8V0YBQ5, A0A8V0YBZ8, A0A8V0YC15, A0A8V0YC21, A0A8V0YCD9, A0A8V0YDX3, A0A8V0YEJ4, A0A8V0YGJ0,
A0A8V0YH40, A0A8V0YHQ9, A0A8V0YHX4, A0A8V0YIC5, A0A8V0YJ84, A0A8V0YK80, A0A8V0YKA4, A0A8V0YLY6, A0A8V0YMA3, A0A8V0YMH8, A0A8V0YNK0, A0A8V0YNX7, A0A8V0YQG7, A0A8V0YTN5, A0A8V0YTP2, A0A8V0YVH4, A0A8V0YVI4, A0A8V0YWU8, A0A8V0YX24, A0A8V0YXB0, A0A8V0YYA8, A0A8V0YYX9, A0A8V0Z084, A0A8V0Z095, A0A8V0Z118,
A0A8V0Z1S0, A0A8V0Z2S1, A0A8V0Z2Z0, A0A8V0Z362, A0A8V0Z3C7, A0A8V0Z4D6, A0A8V0Z4J9, A0A8V0Z5M2, A0A8V0Z6Z5, A0A8V0Z7X1, A0A8V0Z8G0, A0A8V0Z941, A0A8V0ZAH4, A0A8V0ZAI7, A0A8V0ZE77, A0A8V0ZER3, A0A8V0ZH30, A0A8V0ZH39, A0A8V0ZHB8, A0A8V0ZI40, A0A8V0ZI59, A0A8V0ZI85, A0A8V0ZIJ3, A0A8V0ZJZ3, A0A8V0ZNN7,
A0A8V0ZQV3, A0A8V0ZRX3, A0A8V0ZS15, A0A8V0ZSH6, A0A8V0ZVA9, A0A8V0ZVG0, A0A8V0ZVR1, A0A8V0ZX85, A0A8V0ZXA3, A0A8V0ZXX8, A0A8V0ZYU1, A0A8V0ZZW0, A0A8V1A1B4, A0A8V1A1L7, A0A8V1A1P7, A0A8V1A2M7, A0A8V1A3E0, A0A8V1A3J2, A0A8V1A410, A0A8V1A5B4, A0A8V1A5S2, A0A8V1A741, A0A8V1A7P6, A0A8V1A7R6, A0A8V1A8S3,
A0A8V1A9H7, A0A8V1AA05, A0A8V1AA90, A0A8V1ABB4, A0A8V1ABC0, A0A8V1AE21, A0A8V1AES9, A0A8V1AFM6, A0A8V1AFT8, A0A8V1AG29, A0A8V1AJP1, A0A8V1AKJ4, A0A8V1ALH1, A0A8V1API4, A4GNT, AADAC, AATK, ABCA1, ABCA12, ABCA13, ABCA2, ABCA3, ABCA4, ABCA5, ABCA7,
ABCA8, ABCA9, ABCB1, ABCB10, ABCB11, ABCB1LA, ABCB5, ABCB6, ABCB7, ABCC1, ABCC10, ABCC13, ABCC2, ABCC3, ABCC4, ABCC5, ABCC6, ABCC8, ABCC9, ABCD2, ABCD3, ABCD4, ABCG1, ABCG2, ABCG4,
ABCG5, ABCG8, ABHD1, ABHD13, ABHD3, ACBD5, ACE2, ACER1, ACER2, ACER3, ACKR3, ACKR4, ACVR1B, ACVR1C, ACVR2B, ACVRL1, ADA, ADAM10, ADAM12, ADAM17, ADAM19, ADAM20, ADAM20L, ADAM32, ADAM32L1,
ADAM32L2, ADAM33, ADAM8, ADAM9, ADAM9L, ADAMDEC1, ADCY1, ADCY3, ADCY5, ADCY6, ADCY7, ADCY8, ADCYAP1R1, ADD1, ADD3, ADGRA1, ADGRA2, ADGRA3, ADGRB2, ADGRB3, ADGRD1, ADGRD2, ADGRF4, ADGRF5, ADGRG1,
ADGRG2, ADGRG3, ADGRG5, ADGRG6, ADGRG7, ADGRL2, ADGRL3, ADGRL4, ADGRV1, ADIPOR1, ADIPOR2, ADORA1, ADORA2A, ADORA2B, ADORA3, ADRA1B, ADRA1D, ADRA2A, ADRA2B, ADRA2C, ADRB1, ADRB3, AFG3L2, AGK, AGPAT1,
AGPAT2, AGTR1, AGTR2, AGTRAP, AIG1, AJAP1, AKAP12, AKAP5, AKAP6, AKIRIN2, ALG10, ALG2, ALK, ALOX5AP, AMN, ANK1, ANK2, ANKFY1, ANKH, ANO1, ANO10, ANO3, ANO4, ANO5, ANO6,
ANO8, ANO9, ANTXR1, ANTXR2, ANTXRL, AP1G1, AP2A2, AP2M1, AP2S1, AP4M1, AP5M1, APCDD1L, APH1B, APLNR, APLP2, APMAP, APOH, APP, APPL2, AQP1, AQP10, AQP11, AQP12A, AQP2, AQP3,
AQP4, AQP5, AQP7, AQP8, AQP9, ARF6, ARFGEF1, ARFGEF2, ARFGEF3, ARFRP1, ARHGAP1, ARHGAP15, ARHGAP17, ARHGAP8, ARHGEF11, ARHGEF12, ARL6IP1, ARMH3, ARMH4, ARV1, ASAP1, ASAP2, ASAP3, ASIC1, ASIC1L,
ASIC2, ASIC4, ASIC5, ASPH, ASPHD1, ATF2, ATF6B, ATP10A, ATP10B, ATP10D, ATP11A, ATP11B, ATP11C, ATP12A, ATP13A1, ATP13A2, ATP13A3, ATP13A4, ATP13A5, ATP1A2, ATP1A3, ATP1B1, ATP1B3, ATP1B4, ATP2B1,
ATP2B2, ATP2B4, ATP2C1, ATP2C2, ATP5B, ATP5G1, ATP5G2, ATP5G3, ATP5I, ATP5O, ATP6AP1, ATP6AP1L, ATP6AP2, ATP6V0A1, ATP6V0A2, ATP6V0A4, ATP6V0D1, ATP6V0D2, ATP6V0E1, ATP6V1A, ATP6V1C1, ATP6V1D, ATP6V1H, ATP7A, ATP7B,
ATP8A1, ATP8A2, ATP8B1, ATP8B2, ATP8B3, ATP8B4, ATP9A, ATP9B, ATRNL1, AVEN, AVPR1A, AVPR1B, AVPR2C, B3GALNT1, B3GALNT2, B3GALT1, B3GALT2, B3GALT5, B3GALT6, B3GAT1, B3GAT1L, B3GAT3, B3GLCT, B3GNT10, B3GNT2,
B3GNT3, B3GNT4, B3GNT5, B3GNT7, B3GNT9, B4GALT7, B9D1, BACE1, BACE2, BAIAP2, BBS4, BCAP29, BCAR3, BCL2, BCL2L1, BDKRB1, BEGAIN, BEST1, BEST3, BEST4, BET1, BF1, BG1, BG3, BG5,
BG8, BGV, BICD1, BIN1, BIRC6, BLB1, BLB2, BLCAP, BLEC2, BLK, BMPR1A, BMPR1B, BMPR2, BNIP3, BNIP3L, BOC, BRS3, BST1, BTNL13, BTNL14, BTNL15A, BTNL16A1, BTNL16A2, C11orf87, C1GALT1C1,
C1QBP, C1QTNF5, C2CD2L, C3AR1, C5AR1, CA15L, CA4, CACFD1, CACHD1, CACNA1A, CACNA1C, CACNA1E, CACNA1F, CACNA1G, CACNA1H, CACNA1I, CACNA1S, CACNA2D1, CACNA2D2, CACNA2D3, CACNG1, CACNG2, CACNG3, CACNG4, CACNG5,
CADM2, CADM3, CADNL, CALCR, CALCRL, CALHM1, CALHM2, CALHM3, CALHM4, CALHM6, CALM1, CALR, CANX, CAPN1, CAPZA2, CAPZA3, CAPZB, CASC4, CASR, CATH3, CATSPER4, CAV1, CAV2, CAV3, CCDC167,
CCDC88A, CCKAR, CCKBR, CCNB1, CCR2, CCR4, CCR5, CCR6, CCR7, CCR8, CCR8L, CCR9, CD151, CD163L, CD164, CD164L2, CD2, CD200, CD200L, CD200R1A, CD200R1B, CD244, CD247, CD276, CD28,
CD300LG, CD34, CD36, CD38, CD3D, CD3E, CD40, CD40LG, CD44, CD48, CD5, CD59, CD63, CD7, CD74, CD79B, CD81, CD82, CD8B, CD9, CD93, CD99, CDC42EP2, CDH1, CDH10,
CDH11, CDH12, CDH13, CDH15, CDH17, CDH18, CDH19, CDH2, CDH20, CDH22, CDH23, CDH3, CDH4, CDH5, CDH6, CDH7, CDH8, CDH9, CDHR1, CDHR2, CDHR3, CDHR5, CDKAL1, CDS1, CDS2,
CELSR2, CELSR3, CEPT1, CERK, CERS1, CERS2, CERS3, CERS4, CERS4L, CERS5, CERS6, CFI, CFTR, CGTL, CH25H, CHIC2, CHL1, CHODL, CHPT1, CHRM2, CHRM3, CHRM4, CHRM5, CHRNA1, CHRNA10,
CHRNA2, CHRNA3, CHRNA4, CHRNA5, CHRNA6, CHRNA7, CHRNA8, CHRNA9, CHRNB1, CHRNB2, CHRNB3, CHRNB4, CHRND, CHRNG, CHST10, CHST12, CHST13, CHST14, CHST8, CHST9, CIB1, CLCC1, CLCN1, CLCN2, CLCN3,
CLCN4, CLCN5, CLCN6, CLCN7, CLCNKB, CLDN1, CLDN10, CLDN11, CLDN12, CLDN16, CLDN18, CLDN19, CLDN2, CLDN20, CLDN23, CLDN25, CLDN3, CLDN34, CLDN5, CLDN9, CLDND1, CLEC14A, CLIC2, CLIC6, CLMN,
CLMP, CLN5, CLN8, CLRN1, CLRN2, CLRN3, CLSTN1, CLSTN2, CLSTN3, CLTA, CLTB, CLTC, CLTCL1, CMKLR1, CMTM3, CMTM4, CMTM6, CMTM7, CMTM8, CNGA1, CNGA2, CNGA3, CNGA4, CNIH1, CNIH2,
CNIH3, CNIH4, CNKSR2, CNKSR3, CNNM1, CNNM2, CNNM4, CNP, CNPPD1, CNR1, CNR2, CNTFR, CNTNAP1, CNTNAP2, CNTNAP4, CNTNAP5, COBL, COBLL1, COG2, COG3, COL17A1, COLEC12, COQ2, COR1, COR2,
COR8, COR9, CORIN, CORO7, COX1, COX10, COX15, COX16, COX18, COX7B, CPE, CPLX3, CPNE1, CR1, CRCBL, CREB3L1, CRHR1, CRHR2, CRIM1, CRLF1, CRLF2, CRLS1, CRTAM, CSF1, CSF1R,
CSF2RA, CSF2RB, CSF3R, CSMD1, CSMD2, CTLA4, CTXN1, CTXN2, CTXN3, CUBN, CUZD1, CWH43, CX3CR1, CXCR4, CXCR5, CXCR8, CXCRL, CYB561, CYB561A3, CYB561D2, CYB5B, CYB5R2, CYBB, CYBRD1, CYP17A1,
CYP19A1, CYP27C1, CYP2AB1, CYP2AB2, CYP2AB3, CYSLTR1, CYSLTR2, CYSTM1, CYYR1, DAB2IP, DAD1, DAG1, DCBLD1, DCBLD2, DCHS1, DCST2, DCSTAMP, DD1CR, DDEFL1, DDHD2, DDO, DDOST, DDR2, DDR2L, DEGS1,
DEGS2, DENND5A, DENND5B, DGAT2, DGKG, DHCR7, DHODH, DHRS3, DIP2A, DIRAS1, DIRAS2, DLK2, DLL1, DLL4, DMA, DMB1, DMB2, DMTN, DNAJA1, DNAJA4, DNAJC11, DNAJC25, DNAJC5B, DNAJC5G, DNM1,
DOC2B, DOCK1, DOCK2, DOCK4, DOCK5, DPEP1, DPEP2, DPM1, DPP10, DPY19L1, DPY19L3, DPY19L4, DRD1, DRD2, DRD3, DRD4, DSC1, DSE, DSEL, DSG2, DSG4, DYSF, E1BVU0, EBAG9, ECE1,
EDA, EDA2R, EDEM1, EDEM2, EDEM3, EDNRA, EDNRB, EDNRB2, EFNA2, EFNA5, EFNB1, EFNB2, EGF, EGFL6, EGFR, EI24, EIF2B1, ELFN1, ELFN2, ELMO1, ELMO2, ELOVL1, ELOVL2, ELOVL3, ELOVL4,
ELOVL5, ELOVL6, ELOVL7, EMC3, EMC6, EMC7, EMP1, EMP2, ENO2, ENTREP1, ENTREP2, EPCAM, EPGN, EPHA1, EPHA10, EPHA2, EPHA3, EPHA4, EPHA5, EPHA6, EPHA7, EPHA8, EPHB1, EPHB2, EPHB3,
EPHB6, EPRS, EPS15, EPS15L1, ERBB2, ERBB3, ERBB4, ERG28, ERO1B, ESAM, EVA1A, EVA1C, EVA1CL, EVI2A, EXOC3, EXT1, EXT2, EXTL1, EXTL2, EXTL3, F2RL1, F2RL2, F2RL3, F3, FA2H,
FAIM2, FAM155B, FAM159A, FAM162A, FAM162B, FAM162BL, FAM163A, FAM163B, FAM171A1, FAM171B, FAM174A, FAM174B, FAM174C, FAM187A, FAM210A, FAM210B, FAM234A, FAM234B, FAM49B, FAM8A1, FAS, FASLG, FAT1, FAT2, FAT3,
FAT4, FAXDC2, FBXL2, FCER1G, FCN3, FDFT1, FER1L4, FER1L6, FFAR2L7, FFAR4, FGFR1, FGFR2, FGFR3, FGFR4, FGFRL1, FKBP15, FKTN, FLOT2, FLT1, FLT3, FLT4, FNDC3B, FNDC4, FNDC5, FOLH1,
FRAS1, FREM1, FREM2, FRMD3, FRS2, FRS3, FUT10, FUT11, FUT4, FUT6, FUT7, FUT8, FUT9, FXYD6, FZD1, FZD10, FZD2, FZD3, FZD4, FZD5, FZD7, FZD8, FZD9, GAA, GAA2,
GABARAPL1, GABBR2, GABRA1, GABRA2, GABRA3, GABRA4, GABRA5, GABRA6, GABRB2, GABRB3, GABRD, GABRE, GABRG1, GABRG2, GABRG3, GABRP, GABRQ, GABRR1, GABRR2, GABRR3, GAL3ST1, GAL3ST2, GAL3ST4, GALR1, GALR1L,
GALR2, GALR3, GAPVD1, GAS1, GAS6, GBA2, GBF1, GBGT1, GCGR, GCNT1, GCNT2, GCNT4, GCNT7, GDE1, GDI1, GDPD2, GFAP, GGA1, GGA2, GGA3, GGT2, GGT5, GGT7, GHITM, GHR,
GHRHR, GHRHR-LR, GHSR, GIPC1, GIPR, GLCE, GLG1, GLIPR1, GLIPR1L, GLP2R, GLRA1, GLRA2, GLRA3, GLRA4, GLRB, GLT8D2, GNA12, GNA13, GNAI3, GNAO1, GNAT1, GNAT2, GNAT3, GNAZ, GNRHR,
GOLGA5, GOLM1, GOSR1, GOSR2, GP1BB, GP9, GPA33, GPAT4, GPD1L, GPER1, GPHRB, GPM6A, GPM6B, GPNMB, GPR1, GPR12, GPR132, GPR139, GPR141, GPR142, GPR143, GPR146, GPR149, GPR15, GPR153,
GPR155, GPR156, GPR158, GPR160, GPR161, GPR162, GPR17, GPR171, GPR174, GPR179, GPR18, GPR180, GPR182, GPR19, GPR20, GPR21, GPR22, GPR25, GPR26, GPR27, GPR34, GPR37, GPR37L1, GPR4, GPR50,
GPR52, GPR55, GPR6, GPR61, GPR62, GPR63, GPR65, GPR75, GPR78, GPR82, GPR83, GPR83L, GPR85, GPR87, GPRC5A, GPRC5B, GPRC5C, GPRC6A, GPX8, GR42L6, GRAMD1B, GRAMD1C, GRB2, GREB1, GREB1L,
GRIA1, GRIA2, GRIA3, GRIA4, GRID1, GRID2, GRIK1, GRIK2, GRIK3, GRIK4, GRIN1, GRIN2A, GRIN2B, GRIN2C, GRIN3A, GRIN3B, GRK2, GRK7, GRM1, GRM2, GRM3, GRM4, GRM5, GRM7, GRM8,
GRPR, GSG1, GXYLT1, GXYLT2, HACD1, HACD2, HACD4, HAS3, HAVCR, HCK, HCN1, HCN2, HCN3, HCN4, HCRTR2, HEPHL1, HERPUD1, HERPUD2, HEXA, HEXB, HHIPL1, HIGD1C, HM13, HMCN1, HMP19,
HOMER1, HOMER3, HPCA, HPS4, HPSE, HPSE2, HRAS, HRH1, HRH2, HRH3, HRH4, HS2ST1, HS6ST1, HS6ST2, HSPD1, HTR1A, HTR1B, HTR1D, HTR1E, HTR1F, HTR2A, HTR2B, HTR2C, HTR3A, HTR3AL,
HTR4, HTR5A, HTR6, HTR7, HTR7L, HTRA2, IBTK, ICMT, ICOSLG, IER3IP1, IFI27L2, IFI6, IFITM10, IFITM5, IFNAR2, IFNGR1, IFNLR1, IGDCC3, IGF1R, IGF2R, IGSF10, IGSF11, IL11RA, IL12B2, IL12RB1,
IL13RA1, IL13RA2, IL17RC, IL17RD, IL18R1, IL18RAP, IL1R1, IL1R2, IL1RAP, IL1RAPL2, IL1RL2, IL21R, IL23R, IL2RA, IL2RB, IL2RG, IL33R, IL4R, IL5RA, IL6R, IL6ST, IL7R, IL9R, IMMP1L, IMMP2L,
INPP5D, INPP5K, INPPL1A, INPPL1B, INSR, INSRR, IRAG1, IRAG2, IRAGL, ITCH, ITFG1, ITGA1, ITGA11, ITGA2, ITGA2B, ITGA3, ITGA4, ITGA6, ITGA7, ITGA8, ITGA9, ITGAD, ITGAV, ITGB1, ITGB4,
ITM2A, ITM2B, ITM2C, ITPKC, ITPR1, ITPR2, ITPR3, JAG2, JAK1, JAK2, JAK3, JAKMIP1, JAML, JKAMP, JPH1, JPH2, JPH3, JUP, KBP, KCNA2, KCNA4, KCNAB2, KCNB1, KCNC1, KCNC2,
KCNC4, KCND2, KCND3, KCNE1, KCNE2, KCNE3, KCNE4, KCNE5, KCNH1, KCNH2, KCNH5, KCNH6, KCNH7, KCNH8, KCNJ1, KCNJ11, KCNJ13, KCNJ15, KCNJ16, KCNJ3, KCNJ4, KCNJ5, KCNJ6, KCNJ8, KCNK10,
KCNK12, KCNK13, KCNK15, KCNK16, KCNK17, KCNK18, KCNK2, KCNK3, KCNK4, KCNK5, KCNK7, KCNK9, KCNMA1, KCNMB1, KCNMB2, KCNMB4, KCNN1, KCNN2, KCNN3, KCNQ1, KCNQ3, KCNQ4, KCNQ5, KCNT1, KCNT2,
KCNV1, KDELR3, KDR, KIAA2013, KITLG, KLRM1, KRABZFP, KRAS, KREMEN1, KRTCAP3, KSR2, L2HGDH, LACAAT2L, LAMA1, LAMP2, LAMP3, LAMP5, LAPTM4A, LAPTM4B, LAPTM5, LBR, LDLRAD1, LDLRAD3, LEMD3, LEPR,
LEPROTL1, LFNG, LGR4, LGR5, LHCGR, LHFPL3, LIFR, LINGO2, LINGO3, LMAN1L, LMAN2, LMAN2L, LMBR1, LMLN, LMTK2, LOC100857335, LOC100857541, LOC100857714, LOC100858256, LOC100858332, LOC100858353, LOC100858457, LOC100858626, LOC100858777, LOC100858919,
LOC100858925, LOC100858944, LOC100858962, LOC100858995, LOC100859022, LOC100859173, LOC100859230, LOC100859549, LOC100859837, LOC100859906, LOC101747844, LOC101747860, LOC101747873, LOC101748451, LOC101748538, LOC101748661, LOC101748756, LOC101748775, LOC101749460, LOC101749641, LOC101749834, LOC101750517, LOC101750836, LOC101750908, LOC101750948

GO term: membrane
A lipid bilayer along with all the proteins and protein complexes embedded in it and attached to it.
Identifier: GO:0016020
Parent terms: is a cellular anatomical structure
Child terms with annotated genes: annulate lamellae (3); plasma membrane (3785); clathrin-coated pit (53); outer membrane (149); extrinsic component of membrane (99); organelle membrane (2298); phagophore assembly site membrane (13); nuclear outer membrane-endoplasmic reticulum membrane network (717); coated membrane (70); side of membrane (403); plasma membrane region (787); membrane protein complex (898); membrane microdomain (164)
